446 min post first-cleavage Ce
Caenorhabditis elegans, WormBase development annotations

The time period encompassing the 446th minute post first cleavage at 20 Centigrade with respect to Sulston's lineage tree.

Identifier: WBls:0000557
Parent terms: is a occurrent; is a C. elegans life stage occurring during 1.5-fold embryo; part of 1.5-fold embryo Ce

Genes expressed at this stage: WBPaper00040986 (56):
cdc-5L, nhr-68, zip-8, nhr-69, lin-39, fkh-4, nfyb-1, pha-4, ceh-43, cep-1, swsn-7, ama-1, eor-1, ceh-21, attf-4, sdz-28, pal-1, nhr-171, rbm-26, elt-6, rad-54.L2, cnd-1, egl-5, ceh-41, ttx-3,
madf-10, C25D7.10, alr-1, nhr-25, glp-1, pgp-3, die-1, mnm-2, ceh-16, sup-37, dhhc-10, F21D5.9, moe-3, gadr-1, nhr-49, lin-26, elt-1, R144.3, dsl-1, saeg-2, myrf-2, tbx-8, mab-5, unc-130, ges-1,
tps-2, nhr-23, lsy-27, egl-27, ceh-6, C50F7.5
